X-linked spinal muscular atrophy 2
Danio rerio, Alliance of Genome Resources disease annotations

A spinal muscular atrophy characterized by neonatal onset of severe hypotonia, areflexia, and multiple congenital contractures associated with loss of anterior horn cells and infantile death that has material basis in hemizygous mutation in the UBA1 gene on chromosome Xp11.3.

Identifier: DOID:0111827
Synonyms: Amcx1; Arthrogryposis, X-Linked, Type I; distal AMC, X-linked; Distal Arthrogryposis Multiplex Congenita, X-Linked; infantile-onset X-linked spinal muscular atrophy; Smax2
Parent terms: is a distal arthrogryposis; is a X-linked recessive disease; is a spinal muscular atrophy
Evidence codes: IEA electronic annotation

Associated genes (1):
- uba1 (ubiquitin-like modifier activating enzyme 1): implicated via orthology, IEA based on UBA1 (Hsa)
